Organism: Homo sapiens
Source: Enrichr library PFOCR Pathways 2023
Set type: genes read from a pathway figure of a published paper
Resource: https://pfocr.wikipathways.org/

Genes (25):
COXFA4, PRDX6, ECHS1, RUVBL2, HADHA, HSPD1, LDHC, DLAT, PPP2CB, ARHGEF2, FABP4, PCK2, VCP, HK1, BAX, SOD1, NDUFA2, HK2, PRDX4, USP10, PFKL, LDHB, HADHB, NABP2, MAVS

Gene list: PMC5600417 F1
Study: PMC5600417
